# S1P receptor signal transduction

Organism: Homo sapiens
Source: Harmonizome dataset WikiPathways Pathways 2024
Set type: pathway
Association: protein-pathway associations from curated pathways
Measurement: association by literature curation

Genes (25):
AKT1 AKT2 AKT3 ASAH1 GNAI1 GNAI2 GNAI3 MAPK1 MAPK12 MAPK3 MAPK4 MAPK6 MAPK7 PIK3C2B PLCB1 PLCB2 PLCB3 RACGAP1 S1PR1 S1PR2 S1PR3 S1PR5 SMPD2 SPHK1 SPHK2

Link: https://www.wikipathways.org/pathways/WP26.html
